Organism: Mus musculus
Source: miEAA, miRBase Seed family mature

microRNAs (1):
- mmu-miR-6938-5p

microRNA set: UGGAGCU
